Pancreatic stellate cell, Pancreas
Mus musculus, CellMarker 2.0

Cell Ontology: CL:0002410
Papers: The unique pancreatic stellate cell gene expression signatures are associated with the progression from acute to chronic pancreatitis. Computational and structural biotechnology journal 2021 (PMID 34938413)
Tissue: Pancreas
Condition: normal

Marker genes (2):
- Acta2 (actin alpha 2, smooth muscle, aorta): experiment (PMID 34938413)
- Collagen I: experiment (PMID 34938413)
